# CARDIOVASCULAR SYSTEM DISEASE

Organism: Homo sapiens
Source: Enrichr library Jensen DISEASES Curated 2025
Set type: genes associated with a disease
Resource: http://diseases.jensenlab.org/

Genes (213):
AARS2, ABCA1, ABCC6, ABCC9, ACADVL, ACTA2, ACTC1, ACTN2, ACVRL1, ADA2, AGK, AGT, AGTR1, AKAP9, ALPK3, ANK2, ANKRD1, APOA1, APOB, APOBR, ATP2B1, BAG3, BAG5, BGN, BMPR1B,
BMPR2, BRAF, CACNA1C, CACNA2D1, CACNB2, CALM1, CALM2, CALM3, CALR3, CAP2, CASQ2, CAV1, CAV3, CBLN2, CCM2, CDH2, CETP, CITED2, COL3A1, CORIN, CRYAB, CSRP3, CTNNA3, CTNNB1, DES,
DMD, DNAJC19, DSC2, DSG2, DSP, DTNA, EDNRA, EIF2AK4, ELN, EMD, ENG, ENPP1, EYA4, FBN1, FHOD3, FKRP, FKTN, FLII, FLNA, FLNC, FNIP1, FOXE3, FZD4, GATA4, GATA6,
GATAD1, GDF2, GET3, GJA5, GNAQ, GPD1L, GRM7, GTPBP3, HCN4, HLA-B, IPO8, JPH2, JUP, KCNA5, KCND3, KCNE1, KCNE2, KCNE3, KCNE5, KCNH2, KCNJ2, KCNJ5, KCNJ8, KCNK3, KCNQ1,
KIF11, KIF20A, KLHL24, KRAS, KRIT1, LAMA4, LDB3, LDLRAP1, LIFR, LMNA, LMOD2, LOX, LPA, LRP5, MAP2K1, MAP2K2, MFAP5, MFGE8, MIB1, MTO1, MYBPC3, MYH11, MYH6, MYH7, MYL2,
MYL3, MYL4, MYLK, MYLK2, MYO6, MYOZ2, MYPN, MYZAP, NDP, NDUFB11, NEXN, NKX2-5, NOS2, NOS3, NPPA, NUP155, OPA1, PDCD10, PKP2, PLN, PPCS, PPP1R13L, PRDM16, PRKAG2, PRKG1,
PSEN1, PSEN2, PTGIS, RAF1, RANGRF, RBM20, RNF213, RNF220, RPL3L, RRAGC, RRAGD, RSAD2, RYR2, SAA1, SAA2, SCN1B, SCN2B, SCN3B, SCN4B, SCN5A, SCO2, SDHA, SELE, SGCD, SHMT2,
SLC25A4, SLC6A6, SLMAP, SMAD3, SMAD4, SMAD9, SNTA1, STING1, TBX20, TBX5, TCAP, TECRL, TEK, TFAP2B, TGFB2, TGFB3, TGFBR1, TGFBR2, THSD4, TLL1, TMEM43, TMPO, TNNC1, TNNI3, TNNI3K,
TNNT2, TPM1, TRPM4, TSFM, TSPAN12, TTN, TTR, VCL, VEZF1, VHL, ZFHX3, ZFPM2, ZNF408
